eczema herpeticum
Rattus norvegicus, Rat Genome Database disease ontology annotations

A herpes simplex that results in infection located in skin, effected by preexisting dermatosis, has material basis in Human herpesvirus 1 (Simplexvirus humanalpha1) or 2 (Simplexvirus humanalpha2). The infection has symptom watery blisters, has symptom fever, and has symptom swelling of the lymph nodes.

Identifier: DOID:9123
Synonyms: eczema vaccinatum; herpes simplex dermatitis; herpes simplex dermatitis of eyelid; herpes simplex eyelid dermatitis; herpes simplex virus dermatitis; herpes simplex virus eyelid dermatitis
Parent terms: is a herpes simplex; is a Eczematous Skin Diseases
Evidence codes: ISO sequence orthology

Genes annotated directly (2):
- Ifng (interferon gamma): ISO PMID:21458658 | susceptibility, ISO PMID:21458658
- Ido1 (indoleamine 2,3-dioxygenase 1): severity, ISO PMID:26198597
